Chymotrypsin-C (CLCR)
Therapeutic Target Database, patented-recorded target

Gene: CTRC
Synonyms: Caldecrin; CLCR
EC number: EC 3.4.21.2
Function: Regulates activation and degradation of trypsinogens and procarboxypeptidases by targeting specific cleavage sites within their zymogen precursors. Has chymotrypsin-type protease activity and hypocalcemic activity.

Drugs by highest clinical status
Patented: Z223457004 (inhibitor); STK296197 (inhibitor); Z90308237 (inhibitor); AC1LCOK0 (inhibitor)
Investigative: PMID12372533C20 (inhibitor)
